GO term: response to temperature stimulus
Species: Bos taurus
Database: Gene Ontology annotations
Description: Any process that results in a change in state or activity of a cell or an organism (in terms of movement, secretion, enzyme production, gene expression, etc.) as a result of a temperature stimulus.
Identifier: GO:0009266
Synonyms: response to thermal stimulus
Parent terms: is a response to abiotic stimulus
Child terms with annotated genes: response to heat (51); response to cold (19); detection of temperature stimulus (7); thermosensory behavior (1); cellular response to temperature stimulus (1)
Aspect: biological process
Evidence codes: IEA electronic annotation; ISS sequence or structural similarity

Genes annotated directly (2):
- ACOT11 (acyl-CoA thioesterase 11): involved in, IEA
- UCP1 (uncoupling protein 1): involved in, IEA; ISS

Further genes annotated to more specific terms (69):
- RBBP7 (RB binding protein 7, chromatin remodeling factor)
- HSBP1 (heat shock factor binding protein 1)
- SLU7 (SLU7 homolog, splicing factor)
- SCN11A (sodium voltage-gated channel alpha subunit 11)
- CLPB (ClpB family mitochondrial disaggregase)
- AKT1 (AKT serine/threonine kinase 1)
- DNAJA4 (DnaJ heat shock protein family (Hsp40) member A4)
- HSP90AB1 (heat shock protein 90 alpha family class B member 1)
- HSPD1 (heat shock protein family D (Hsp60) member 1)
- DNAJA1 (DnaJ heat shock protein family (Hsp40) member A1)
- HSP90AA1 (heat shock protein 90 alpha family class A member 1)
- VCP (valosin containing protein)
- DNAJA3 (DnaJ heat shock protein family (Hsp40) member A3)
- IGF1 (insulin like growth factor 1)
- FGF1 (fibroblast growth factor 1)
- TRPM2 (transient receptor potential cation channel subfamily M member 2)
- CIRBP (cold inducible RNA binding protein)
- SUMO1 (small ubiquitin like modifier 1)
- DNAJA2 (DnaJ heat shock protein family (Hsp40) member A2)
- IER5 (immediate early response 5)
- ZNF516 (zinc finger protein 516)
- YWHAE (tyrosine 3-monooxygenase/tryptophan 5-monooxygenase activation protein epsilon)
- CIDEA (cell death inducing DFFA like effector a)
- SAXO1 (stabilizer of axonemal microtubules 1)
- DHX36 (DEAH-box helicase 36)
- MTOR (mechanistic target of rapamycin kinase)
- HSPB1 (heat shock protein family B (small) member 1)
- HSPA2 (heat shock protein family A (Hsp70) member 2)
- PSIP1 (PC4 and SFRS1 interacting protein 1)
- PRKACA (protein kinase cAMP-activated catalytic subunit alpha)
- TPR (translocated promoter region, nuclear basket protein)
- INS (insulin)
- HSBP1L1 (heat shock factor binding protein 1 like 1)
- BAG3 (BAG cochaperone 3)
- EIF2B5 (eukaryotic translation initiation factor 2B subunit epsilon)
- HSPA6 (heat shock protein family A (Hsp70) member 6)
- TRPV1 (transient receptor potential cation channel subfamily V member 1)
- UCP3 (uncoupling protein 3)
- EIF2AK4 (eukaryotic translation initiation factor 2 alpha kinase 4)
- HMOX1 (heme oxygenase 1)
- NOS1 (nitric oxide synthase 1)
- HSPB6 (heat shock protein family B (small) member 6)
- SOD1 (superoxide dismutase 1)
- EIF2AK3 (eukaryotic translation initiation factor 2 alpha kinase 3)
- CRYAB (crystallin alpha B)
- G3N2V5
- MMP24 (matrix metallopeptidase 24)
- DNAJC3 (DnaJ heat shock protein family (Hsp40) member C3)
- PLG (plasminogen)
- UCP2 (uncoupling protein 2)
- TRPA1 (transient receptor potential cation channel subfamily A member 1)
- RNF34 (ring finger protein 34)
- DNAJB1 (DnaJ heat shock protein family (Hsp40) member B1)
- CKM (creatine kinase, M-type)
- HIKESHI (heat shock protein nuclear import factor hikeshi)
- SCRN3 (secernin 3)
- DAXX (death domain associated protein)
- IL1A (interleukin 1 alpha)
- NUP160 (nucleoporin 160)
- SCN10A (sodium voltage-gated channel alpha subunit 10)
- SLC25A27 (solute carrier family 25 member 27)
- CSN2 (casein beta)
- APPL2 (adaptor protein, phosphotyrosine interacting with PH domain and leucine zipper 2)
- CRYAA (crystallin alpha A)
- ANO1 (anoctamin 1)
- TCIM (transcriptional and immune response regulator)
- NMI (N-myc and STAT interactor)
- HSF1 (heat shock transcription factor 1)
- EPHB1 (EPH receptor B1)
